GO term: protein import into peroxisome matrix
Species: Danio rerio
Database: Gene Ontology annotations
Description: The import of proteins into the peroxisomal matrix. A peroxisome targeting signal (PTS) binds to a soluble receptor protein in the cytosol, and the resulting complex then binds to a receptor protein in the peroxisome membrane and is imported. The cargo protein is then released into the peroxisome matrix.
Identifier: GO:0016558
Synonyms: peroxisome matrix protein import; protein transport to peroxisome matrix
Parent terms: is a peroxisomal membrane transport; is a protein transmembrane import into intracellular organelle; is a protein localization to peroxisome; is a establishment of protein localization to peroxisome
Child terms with annotated genes: protein import into peroxisome matrix, docking (2); protein import into peroxisome matrix, translocation (1); protein import into peroxisome matrix, receptor recycling (1)
Aspect: biological process
Evidence codes: IEA electronic annotation

Genes annotated directly (3):
- lonp2 (lon peptidase 2, peroxisomal): involved in, IEA
- pex12 (peroxisomal biogenesis factor 12): involved in, IEA
- pex2 (peroxisomal biogenesis factor 2): involved in, IEA

Further genes annotated to more specific terms (2):
- pex5lb (peroxisomal biogenesis factor 5-like b)
- pex14 (peroxisomal biogenesis factor 14)
